Organism: Homo sapiens
Source: LncTarD

Negatively regulated targets (2):
- IL6 (interleukin 6): Osteoarthritis, cancer progression(-); PMID 31653823
- MIR1246 (microRNA 1246): Osteoarthritis, cancer progression(-); PMID 31653823

Regulator (lncRNA or gene): CAIF
